# Dysglycemia

Organism: Homo sapiens
Source: Harmonizome dataset DisGeNET Gene-Disease Associations
Set type: disease
Association: gene-disease associations curated from genetic association studies
Measurement: genetic association by data aggregation from genome-wide association and other genetic association studies

Genes (31):
IL6, APOE, UCP2, KCNJ1, ALDH2, GDF15, INSR, CD36, SERPINE1, PCSK9, CRP, ADIPOQ, AHSG, ADA, PTH, APOA5, RETN, ANGPTL3, SDC4, NOD1, RIPK2, FBN3, GCKR, DPP4, ADM,
GCG, GCK, INS, GPT, NR3C1, SHBG

Link: https://www.disgenet.org/browser/0/1/0/C1960636
